Organism: Homo sapiens
Source: Enrichr library PFOCR Pathways 2023
Set type: genes read from a pathway figure of a published paper
Resource: https://pfocr.wikipathways.org/

Genes (16):
ANGPTL4, CDK2, DEPTOR, EIF4E, GRB2, MCL1, MTOR, NDRG1, NODAL, PLP2, PTEN, SMAD2, SPRY2, TELO2, XIAP, ZEB1

Set: PMC7215568 F2
Study: PMC7215568
